# establishment or maintenance of polarity of larval imaginal disc epithelium

Organism: Drosophila melanogaster
Source: Gene Ontology annotations
Aspect: biological process
Evidence codes: IMP mutant phenotype

Any cellular process that results in the specification, formation or maintenance of a polarized larval imaginal disc epithelium.

Genes annotated directly (5):
- Moe (Moesin): involved in, IMP PMID:12511959
- dlg1 (discs large 1): involved in, IMP PMID:25719210
- sds22 (sds22): involved in, IMP PMID:19228425; IMP PMID:21399659
- ft (fat): involved in, IMP PMID:23667559
- scrib (scribble): involved in, IMP PMID:10884224

Identifier: GO:0016336
Parent terms: is a establishment or maintenance of cell polarity; part of morphogenesis of larval imaginal disc epithelium
